A-486
Homo sapiens, Probes & Drugs

Targets (5):
- CREBBP (CREB binding lysine acetyltransferase): biochemical pActivity 5.04; cellular pActivity 5.04
- DRD3 (dopamine receptor D3): biochemical pActivity 5.94
- EP300 (EP300 lysine acetyltransferase): cellular pActivity 4.7
- GABRA1 (gamma-aminobutyric acid type A receptor subunit alpha1): biochemical pActivity 5.59
- TMEM97 (transmembrane protein 97): biochemical pActivity 5.49
